CLOVES syndrome
Homo sapiens, Alliance of Genome Resources disease annotations

A syndrome that is characterized by congenital lipomatous overgrowth, progressive, complex and mixed truncal vascular malformation, and epidermal nevi that has material basis in somatic mosaicism for postzygotic activating mutations in the PIK3CA gene on chromosome 3q26.

Identifier: DOID:0080351
Synonyms: Clove Syndrome; congenital lipomatous overgrowth, vascular malformations, and epidermal nevi; Congenital Lipomatous Overgrowth, Vascular Malformations, Epidermal Nevi, and Skeletal-Spinal Abnormalities
Parent terms: is a syndrome; is a lipoma; is a Nevus; is a Vascular Malformations; is a Musculoskeletal Abnormalities
Evidence codes: IAGP association of genotype and phenotype; IEA electronic annotation

Associated genes (1):
- PIK3CA (phosphatidylinositol-4,5-bisphosphate 3-kinase catalytic subunit alpha): implicated, IAGP PMID:22729222; IAGP | implicated via orthology, IEA based on Pik3ca (Mmu)
